# IRF7 (interferon regulatory factor 7)

Organism: Homo sapiens
Source: ChEA3 tissue library, circulatory
Content: genes co-expressed with the factor in samples of this tissue

Co-expressed genes (300):
ISG15, OASL, HELZ2, OAS1, MX1, USP36, IFI6, USP18, IFIH1, IFIT1, SLC15A3, CMPK2, OAS3, SHFL, RSAD2, RIGI, OAS2, RP4-641G12.3, IFIT3, SMTNL1, HERC6, TRIM14, ACR, SLC8A2, SP110,
EPSTI1, OR7E115P, PNPT1, MC5R, IFIT5, MX2, DCLRE1CP1, SNAPC1, DDX60L, HERC5, SRMS, PARP10, TEKT1, DHX58, ERN1, MIA-RAB4B, NHLH1, SQSTM1, ZNFX1, ATP2B3, CDC42EP1, FBXO39, FUT7, IL4I1, RTP4,
ETV7, AKAP17A, SLC25A28, DTX3L, IFITM1, STX1A, NEURL3, FAM194C, CEACAM20, NLRP9, N4BP1, UNC5CL, EPHA8, IFIT2, SAMD9, SMIM23, GDF15, OR2K2, DDX60, DASS-161H22.6, BCAN, TECTA, CYP1A1, RP1-102E24.6, HSD17B3,
TRPM1, PML, PARP12, CSRNP1, PYY2, SLC5A11, TDRD7, RRH, PARP9, NLGN3, AOC2, SHISA5, VWA3A, PPP1R15A, CD274, RP11-476C8.2, HSD3B2, ZNF385A, PLSCR1, EPHA2, ABCB11, MAJIN, NPBWR1, TRIM25, IFI27,
ARL14, RPS20P23, GNAT1, NXF5, LLNLR-304A6.2, CMTR1, GJB4, RP11-113K21.3, AMH, LY6G6C, IFNA20P, CTRB2, LRIT3, ANO7L1, UNC93B1, IFI44, RNF213, GJB5, GMEB2, CLDN6, SP6, PRDM10, HGFAC, SLC6A13, GABRR2,
CTRB1, FBRS, CTD-2521M24.13, FBXO6, ELL, PPAN-P2RY11, IFI16, GRIK4, DRICH1, OGFR, IFNB1, ZCCHC2, GAL3ST1, MATN1, NCOR2, BNIP5, HPX, SLC12A7, PTPN1, RP11-55J15.2, BRAP, CYP21A1P, AP3D1, SH2D4B, CLASRP,
DDX31, REM2, ZNF296, RP11-793I11.1, RIPOR1, TADA2B, RP11-1319K7.1, RP11-195E2.2, SLC35G2, RP11-694I15.7, RP11-1277A3.2, GH1, RNF114, TAP2, OLFM5P, ZNF316, LY6E, NOP14, ZRSR2P1, HSF5, GTPBP1, PALM2AKAP2, ADAR, ISG20, OLIG2,
DHX37, RP9, OR10J3, GNG3, TAP1, RRP12, UBE2L6, OVGP1, PRSS3P4, PRSS51, RP5-1055C14.6, LRSAM1, EGFL7, BATF2, PYY, LTA, OR7E26P, ATP6V1G2-DDX39B, RELA, CORO7-PAM16, FOSL1, CCNB3, ZC3H3, RP11-195E2.1, KLRG2,
ZNF425, RP11-108F13.2, EIF2AK2, SAFB2, TICAM1, INO80, TRIM21, GPATCH1, SLC9A8, RP11-2C24.5, KCMF1, MYD88, PABPC1L2B, PATL1, AFF3, IFNA22P, SUPT5H, SCAF4, ATE1OSP, KIFC3, TRIM26, NDUFA5P8, SP140L, PALB2, AJUBA,
SURF6, C16orf96, GAK, BRPF3, CNKSR1, FNDC8, GAPDHP45, GPN2, PLCH2, UBQLNL, AC068134.10, NFKBIE, IL15RA, VPS37C, ATXN1L, PRKD2, RRN3, ZNF697, ACHE, RP11-466G12.3, CAPN15, GOLGA8H, ADPRS, TWNK, IRF9,
SAMHD1, PPRC1, RP11-17M15.2, SNAPC4, PTBP1, PISD, MAU2, ZNF319, TEKT5, HPS1, GET4, PLAC8L1, GPR142, FERMT3, OR52K3P, CPLX3, BHLHA15, RET, TLR9, FUT5, SAP130, ZYX, AVPR2, ATF4, TSSK5P,
SERINC4, ZC3H18, TIGD4, RP11-6L6.2, RP11-126O22.10, NLRC5, STRN4, SUPT6H, ACTRT1, PKN1, PPP1R18, PLD6, TMIE, IFITM3, FOXA3, ENDOU, SLC38A3, DENND4B, CTC-487M23.8, CITED2, MED26, AC017079.3, OSGIN1, CACTIN, AC079325.5
